Organism: Xenopus tropicalis
Source: Gene Ontology annotations
Aspect: molecular function
Evidence codes: IEA electronic annotation

Genes annotated directly: enables, IEA (6):
- slc35a1 (solute carrier family 35 (CMP-sialic acid transporter), member A1)
- slc35a2 (solute carrier family 35 member A2)
- slc35a3 (solute carrier family 35 (UDP-N-acetylglucosamine (UDP-GlcNAc) transporter), member A3, gene 1)
- slc35a3.2 (solute carrier family 35 (UDP-N-acetylglucosamine (UDP-GlcNAc) transporter), member A3, gene 2)
- slc35a4 (solute carrier family 35 member A4)
- slc35a5 (solute carrier family 35 member A5)

Further genes annotated to more specific terms (4):
slc35b1, slc35b4, slc35d1, slc35d2

GO term: pyrimidine nucleotide-sugar transmembrane transporter activity
Enables the transfer of a pyrimidine nucleotide-sugar from one side of a membrane to the other. Pyrimidine nucleotide-sugars are pyrimidine nucleotides in glycosidic linkage with a monosaccharide or monosaccharide derivative.
Identifier: GO:0015165
Parent terms: is a nucleotide-sugar transmembrane transporter activity
Child terms with annotated genes: CMP-N-acetylneuraminate transmembrane transporter activity (1); UDP-galactose transmembrane transporter activity (4); UDP-glucose transmembrane transporter activity (1); UDP-glucuronate transmembrane transporter activity (2); UDP-N-acetylglucosamine transmembrane transporter activity (3); UDP-N-acetylgalactosamine transmembrane transporter activity (2); UDP-xylose transmembrane transporter activity (1)
